Gene group: Compass-type complexes (COMP-C)
Species: Drosophila melanogaster
Database: FlyBase gene groups
Identifier: FBgg0000313
Parent terms: subgroup of Chromatin modifying complexes (CHR-MOD-C); subgroup of Trithorax group complexes (TRXG-C)
Child terms with annotated genes: Trr complex (TRR) (10); Compass complex (COMP) (8); Trx complex (TRX-C) (7)

Trr complex (TRR) (10):
- Rbbp5 (Retinoblastoma binding protein 5)
- Lpt (Lost PHDs of trr)
- Ptip (PAX transcription activation domain interacting protein)
- Ncoa6 (Nuclear receptor coactivator 6)
- Utx (Utx histone demethylase)
- ash2 (absent, small, or homeotic discs 2)
- Pa1 (PTIP associated 1)
- trr (trithorax-related)
- Dpy-30L1 (Dpy-30-like 1)
- wds (will die slowly)

Compass complex (COMP) (8):
ash2, Cfp1, Dpy-30L1, Hcf, Rbbp5, Set1, Wdr82, wds

Trx complex (TRX-C) (7):
- Rbbp5 (Retinoblastoma binding protein 5)
- trx (trithorax)
- Dpy-30L1 (Dpy-30-like 1)
- Hcf (Host cell factor)
- ash2 (absent, small, or homeotic discs 2)
- wds (will die slowly)
- Mnn1 (Menin 1)
